Organism: Caenorhabditis elegans
Source: Alliance of Genome Resources curated wild-type expression

Genes expressed here (2):
- pha-1 (F-box domain-containing protein;FTH domain-containing protein): (Nematoda Life Stage, in situ reporter) PMID:7607088
- hlh-1 (Myoblast determination protein 1 homolog): (Nematoda Life Stage, immunohistochemistry) PMID:2175254; (Nematoda Life Stage, RNA in situ) PMID:7607073

Structure: Capapap
Embryonic cell of pedigree Capapap.
Identifier: WBbt:0006559
Parent terms: is a body wall muscle cell from C lineage; is a embryonic cell; is a DLL muscle
